# SCC-3

Organism: Homo sapiens
Source: Harmonizome dataset COSMIC Cell Line Gene CNV Profiles
Set type: cell line
Association: gene-cell line associations by copy number variation of gene across cell lines
Measurement: copy number variation by microarray

High copy number (8):
- SEMA3C (semaphorin 3C)
- GNAI1 (G protein subunit alpha i1)
- CD36 (CD36 molecule (CD36 blood group))
- GNAT3 (G protein subunit alpha transducin 3)
- HGF (hepatocyte growth factor)
- PCLO (piccolo presynaptic cytomatrix protein)
- CACNA2D1 (calcium voltage-gated channel auxiliary subunit alpha2delta 1)
- IMMP2L (inner mitochondrial membrane peptidase subunit 2)

Low copy number (11):
- DPY19L1P1 (DPY19L1 pseudogene 1)
- AVL9 (AVL9 cell migration associated)
- OR2T34 (olfactory receptor family 2 subfamily T member 34)
- TRGC2 (T cell receptor gamma constant 2)
- MIR4767 (microRNA 4767)
- TRDC (T cell receptor delta constant)
- PUDP (pseudouridine 5'-phosphatase)
- TARP (TCR gamma alternate reading frame protein)
- OR2T11 (olfactory receptor family 2 subfamily T member 11)
- OR2T10 (olfactory receptor family 2 subfamily T member 10)
- STS (steroid sulfatase)
